# Ovarian Granulosa Cell Tumor

Organism: Homo sapiens
Source: Enrichr library DisGeNET
Set type: genes associated with a disease
Resource: https://www.disgenet.org

Genes (15):
AMHR2, CTNNB1, CYP2B6, EGFR, ERBB2, FOXL2, GATA4, GNAI2, IGHV1-12, KRAS, MTOR, PTEN, SMAD3, TP53, VCP
